# regulation of modification of postsynaptic actin cytoskeleton

Organism: Homo sapiens
Source: SynGO

Annotated genes (10):
- ITSN1 (intersectin 1): PMID 19258322 (cultneuron, confocal, rnai)
- BAIAP2 (BAR/IMD domain containing adaptor protein 2): PMID 15673667 (intacttissue, cultneuron, generic, rnai, overexpression)
- RHOA (ras homolog family member A): PMID 21423166 (intacttissue, 2photon, overexpression)
- MARCKS (myristoylated alanine rich protein kinase C substrate): PMID 16202710 (cultneuron, confocal, rnai, overexpression)
- TIAM1 (TIAM Rac1 associated GEF 1): PMID 15721239 (cultneuron, confocal, rnai)
- KALRN (kalirin RhoGEF kinase): PMID 18031682 (cultneuron, confocal, patchclamp, rnai, overexpression)
- MYH10 (myosin heavy chain 10): PMID 20797537 (intacttissue, confocal, field, rnai)
- PTK2 (protein tyrosine kinase 2): PMID 19553453 (cultneuron, confocal, knockout, overexpression)
- CYFIP1 (cytoplasmic FMR1 interacting protein 1): PMID 24050404 (cultneuron, confocal, knockout)
- CTTNBP2 (cortactin binding protein 2): PMID 22262902 (cultneuron, confocal, frap, patchclamp, ip, rnai, overexpression)

GO term: GO:1905274
